Synaptic term: maintenance of postsynaptic specialization structure
Species: Homo sapiens
Database: SynGO
GO term: GO:0098880

Annotated genes (7):
- ADGRL3 (adhesion G protein-coupled receptor L3): PMID 30792275 (intacttissue, cultneuron, confocal, knockout, antibody)
- CADM1 (cell adhesion molecule 1): PMID 21145003 (intacttissue, em, confocal, generic, knockout)
- HSPA8 (heat shock protein family A (Hsp70) member 8): PMID 21209184 (cultneuron, confocal, overexpression, antagonist)
- ITGB1 (integrin subunit beta 1): PMID 20935643 (cultneuron, frap, antagonist)
- ITGB3 (integrin subunit beta 3): PMID 20935643 (cultneuron, frap, antagonist)
- OPHN1 (oligophrenin 1): PMID 24966368 (intacttissue, cultneuron, confocal, patchclamp, optical, rnai, overexpression, antagonist)
- SYNGAP1 (synaptic Ras GTPase activating protein 1): PMID 27565345 (cultneuron, cellfree, confocal, generic, generic, rnai, overexpression, antibody)
